Organism: Pseudomonas aeruginosa PAO1
Source: Gene Ontology annotations
Aspect: molecular function
Evidence codes: IEA electronic annotation

Genes annotated directly (1):
- pyrB: enables, IEA

GO term: aspartate carbamoyltransferase activity
Catalysis of the reaction: L-aspartate + carbamoyl phosphate = N-carbamoyl-L-aspartate + H+ + phosphate.
Identifier: GO:0004070
Parent terms: is a carboxyl- or carbamoyltransferase activity
